# NCIH1869 LUNG

Organism: Homo sapiens
Source: Enrichr library Cancer Cell Line Encyclopedia
Set type: genes highly expressed in a cancer cell line relative to other lines
Resource: https://portals.broadinstitute.org/ccle/home

Genes (130):
ABCA12, ADGRF1, ADGRF5, ADRB1, ADSS2, AGR3, AHCYL2, APOBEC3A, APOL6, ARHGAP20, ATP12A, BARX2, BCL2L15, BHMT2, BNIPL, BRINP1, BRPF3, BTC, C5orf22, CAPN8, CCDC6, CCL22, CCNO, CFAP95, CFAP96,
CH25H, CHSY3, CLCF1, CLDN8, CLEC7A, CLPTM1L, COL21A1, CPLANE1, CPM, CPNE4, CT83, CXCL17, CYP2E1, CYP4X1, DHX29, DMGDH, DNAH2, DNAH5, DNAJC21, DROSHA, EDNRA, ESYT2, FABP3, FAM228A, FBXO4,
GLB1L3, GNA14, GOLGA7B, GOLPH3, GRHL3, HOPX, IL37, IVL, KCNV1, KIAA0319, LMBRD2, LMO3, LOC100507299, LOC100507511, LOC148709, LOC729178, LPCAT1, LRRC37A3, MAB21L4, MAN1A2, MB, MBIP, MCU, MGAM, MPP7,
MSLN, MTMR12, MTMR3, MTREX, MUC1, MUC15, MUC16, NAPSA, NHLRC2, NKX2-1, NKX2-1-AS1, NPEPPS, NSUN2, NUP155, PCDH17, PIM3, PRODH, PTGS2, PTH1R, RAB27B, RAD1, RNASE1, ROS1, SACK1A, SCGB3A2,
SFTA2, SFTA3, SFTPA2, SHISAL1, SLC16A9, SLC22A31, SLC60A1, SLC6A14, SLCO4C1, SLK, SNX18, SORBS1, SPRR1A, SPRR1B, SPRR3, SPTB, STEAP4, STK32A, STX19, SUB1, TAS2R4, TEX9, TMEM267, TMPRSS11E, TNFSF15,
VIPR1, VSTM2L, VTCN1, WDR70, XKRX
